# sftpa2

Organism: Homo sapiens
Source: Harmonizome dataset GeneRIF Biological Term Annotations
Set type: biological term
Association: gene-biological term associations from literature-supported statements describing functions of genes
Measurement: association by literature curation

surfactant protein A2. This gene is one of several genes encoding pulmonary-surfactant associated proteins (SFTPA) located on chromosome 10. Mutations in this gene and a highly similar gene located nearby, which affect the highly conserved carbohydrate recognition domain, are associated with idiopathic pulmonary fibrosis. The current version of the assembly displays only a single centromeric SFTPA gene pair rather than the two gene pairs shown in the previous assembly which were thought to have resulted from a duplication. [provided by RefSeq, Sep 2009] (NCBI Entrez Gene Database, 729238)

Genes (4):
SFTPA2 SFTPA1 SFTPC SFTPD
